excess coelomocytes
Caenorhabditis elegans, WormBase phenotype annotations

The number of coelomocytes are increased compared to control animals. Coelomocytes are free-floating spherical cells lying in the pseudocoelomic cavity of animals that can endocytose many compounds.

Identifier: WBPhenotype:0001913
Parent terms: is a coelomic system development variant; is a cell number increased

Genes whose perturbation gives this phenotype (5):
- wrm-1 (Armadillo repeat-containing protein wrm-1): (RNAi) WBPaper00033137
- hlh-1 (Myoblast determination protein 1 homolog): (RNAi) WBPaper00003138
- lit-1 (Serine/threonine kinase NLK): (RNAi) WBPaper00033137
- pop-1 (Protein pop-1): (RNAi) WBPaper00035290; (RNAi) WBPaper00033137
- sys-1 (Beta-catenin homolog sys-1): (RNAi) WBPaper00033137
